ZFP14 (ZFP14 zinc finger protein)
Homo sapiens, ChEA3 tissue library, colon

Content: genes co-expressed with the factor in samples of this tissue

Co-expressed genes (300):
CYB5R5, FAM228B, ZNF891, ZSCAN30, ZNF445, SSTR2, CLN5, ZNF26, OLA1P3, ZNF527, ZNF562, KLRD1, ATP6V0A2, SAG, CCDC122, KCNB1, PLEKHA5, RPS6KA5, MCF2L2, ZNF382, ZNF419, PGBD4, TMEM192, HTN1, ZNF225,
HNRNPA1P54, CCDC125, INTU, ZNF774, FAM227A, ZNF383, SLC7A14, LDHAL6CP, HTN3, TCF23, SLC35E3, MPV17L, ZNF675, ZBTB8B, ZNF506, RP11-307A17.2, CCDC144A, CCDC30, KYNU, RILPL1, ZNF101, ASB3, NANOG, PCDHA4, ZNF667,
TRMT9B, RP5-1000K24.2, GPALPP1, ZNF8, FBXO48, MYLK3, USP8, WDPCP, LCLAT1, CACNA1A, MLANA, CFAP74, SLC36A2, PKD1L2, MTO1, HELB, RP11-169L17.3, ZNF493, TTC7B, YWHAQP5, SFXN2, FAM241A, SCAND2P, CYP1A2, TCTN1,
TMEM78, ADAM32, GLB1L3, ATXN3, KCNG4, LYRM7, SV2B, RP11-586D19.1, TEX9, SEC14L6, CYP4F8, CYSLTR1, FRK, SHISA9, WTIP, TMEM213, CFAP251, LIN28A, KIF6, NPFFR1, ZNF850, MORN3, FAM153CP, TOGARAM2, SCD5,
GALR1, ZNF713, ZNF480, EFCAB6, MGAT4C, ADGRD2, TMEM212, FTO, ZFP42, PDE6A, AL023806.1, POU5F2, KIN, ZNF788P, PLEKHA1, ZNF716, RPAP2, ZNF765, FGF13, ZYG11A, MIPOL1, ZNF826P, CFLAR, CACNG8, KIR3DX1,
RAD51D, ZNF793, KIAA1328, ADCY2, TMC2, TRIM73, SLC1A6, AP4S1, CFAP69, DRC8, PLEKHD1, ORC4, ZNF583, KLF8, TCAF2, ZNF726, CEACAM22P, ZNF37BP, SRD5A1, WDR31, UNC80, TTC34, LRCH3, ACBD7, CSPG4P12,
ADAMTSL3, SLC19A4P, EYS, CCL16, EFCAB12, ADAMTS16, PARP15, P2RX5-TAX1BP3, ZNF470, CRX, SMAD2, AGO3, ZKSCAN3, AC110926.4, OPRM1, C2orf92, CEP89, PUS7L, OR7D2, ZNF554, ZNF431, RNF115, CFAP107, MORC4, SLC4A5,
RHD, GPR82, CSMD3, ZNF333, TSPAN10, VWA5B1, ZNF766, ZNF670-ZNF695, SLC16A10, KCNA7, CNDP1, DMAC2L, SPTLC3, ODF2L, BEND2, TYW5, C8orf34, ZDHHC15, TMEM68, SCART1, KAT7, CIMIP5, CPAMD8, ZNF426, AP002962.1,
TNFRSF9, CTD-2554C21.2, FBXO15, PCDH15, ALPK1, GTF2IP7, GCSAML, GABPB2, PDE4DIP, PRND, TIGD1, STK33, ERVW-1, DENND2C, RBM22P2, RP11-484L7.2, SLC4A8, FAM221A, RIPPLY3, RP11-58E21.1, SZT2, ZNF626, CA6, GYG2P1, ZFP82,
SCRG1, ORAI2, MAB21L3, ZC3H11D, ZNF347, ST8SIA5, CFAP221, XRCC2, NFX1, SLFN12L, CA5B, C2orf81, RP11-111M22.2, TMEM106B, SPATA6L, PPP5D1P, PCDHGA8, CTCFL, AP006285.1, AP006285.2, PLA2G2C, WHAMMP2, S100PBP, POTEC, NUGGC,
FRRS1L, ASPA, NABP1, C5AR2, MED28, ACOXL, MAGI2, WHAMMP3, AC008072.1, CEP43, MTRFR, NEGR1, TERB1, PGBD2, NEDD4, PRDM14, ARHGAP28, TRIM72, DNAH7, ZNF483, ZNF791, NOS2P3, ZNF99, MDM4, EPPIN,
SVOP, C2CD3, RP11-74M13.4, ZNF542P, AC073333.1, CYP17A1, CYP46A1, SLC16A7, TMEM116, GLIPR1L2, DNAL1, ZNF780A, UNC13C, ZNF568, TEX35, ZNF605, SLC36A3, NXNL2, AKR1B15, KIAA2012, NOX5, ZNF621, NOS1, ZBTB8A, COL28A1
